Gene list: Deficiency Of Monooxygenase
Species: Homo sapiens
Database: Harmonizome dataset DisGeNET Gene-Disease Associations
Link: https://www.disgenet.org/browser/0/1/0/C1291314
Set type: disease
Association: gene-disease associations curated from genetic association studies
Measurement: genetic association by data aggregation from genome-wide association and other genetic association studies

Genes (16):
- DOCK11 (dedicator of cytokinesis 11)
- CYP11B1 (cytochrome P450 family 11 subfamily B member 1)
- CHST14 (carbohydrate sulfotransferase 14)
- REN (renin)
- CFTR (CF transmembrane conductance regulator)
- CYP2B6 (cytochrome P450 family 2 subfamily B member 6)
- CYP11B2 (cytochrome P450 family 11 subfamily B member 2)
- GGCT (gamma-glutamylcyclotransferase)
- TGM2 (transglutaminase 2)
- CYP24A1 (cytochrome P450 family 24 subfamily A member 1)
- GH1 (growth hormone 1)
- CYP2R1 (cytochrome P450 family 2 subfamily R member 1)
- POMC (proopiomelanocortin)
- PPIG (peptidylprolyl isomerase G)
- CYP17A1 (cytochrome P450 family 17 subfamily A member 1)
- PLOD1 (procollagen-lysine,2-oxoglutarate 5-dioxygenase 1)
